# Neutrophil Bone Marrow Mouse

Organism: Mus musculus
Source: Enrichr library CellMarker 2024
Set type: marker genes of a cell type
Resource: http://bio-bigdata.hrbmu.edu.cn/CellMarker/

Genes (18):
- S100a11 (S100 calcium binding protein A11)
- Ltf (lactotransferrin)
- Prtn3 (proteinase 3)
- Stat3 (signal transducer and activator of transcription 3)
- Elane (elastase, neutrophil expressed)
- S100a9 (S100 calcium binding protein A9 (calgranulin B))
- Etv6 (ets variant 6)
- Lcn2 (lipocalin 2)
- Cebpa (CCAAT/enhancer binding protein alpha)
- Mpo (myeloperoxidase)
- Itgam (integrin alpha M)
- Cebpe (CCAAT/enhancer binding protein epsilon)
- S100a8 (S100 calcium binding protein A8 (calgranulin A))
- Foxp1 (forkhead box P1)
- Gfi1 (growth factor independent 1 transcription repressor)
- Samsn1 (SAM domain, SH3 domain and nuclear localization signals, 1)
- Cxcl10 (C-X-C motif chemokine ligand 10)
- Gstm1 (glutathione S-transferase, mu 1)
